# alveolar primary septum development

Organism: Sus scrofa
Source: Gene Ontology annotations
Aspect: biological process
Evidence codes: IEA electronic annotation

The progression of a primary alveolar septum over time, from its formation to the mature structure. A primary alveolar septum is a specialized epithelium that surrounds the saccule as it forms.

Genes annotated directly (1):
- STRA6 (signaling receptor and transporter of retinol STRA6): involved in, IEA

Identifier: GO:0061143
Parent terms: is a lung epithelium development; part of lung saccule development
